Organism: Homo sapiens
Source: Probes & Drugs

Targets (5):
- BLM (BLM RecQ like helicase): biochemical pActivity 8.66
- CHRM1 (cholinergic receptor muscarinic 1): biochemical pActivity 7.5
- NFKB1 (nuclear factor kappa B subunit 1): biochemical pActivity 5.45
- FFP: biochemical pActivity 4.4
- FBXO3 (F-box protein 3): biochemical pActivity 4.75

Compound: CHELIDAMIC ACID
